GO term: regulation of release of sequestered calcium ion into cytosol
Species: Homo sapiens
Database: Gene Ontology annotations
Description: Any process that modulates the frequency, rate or extent of the release into the cytosolic compartment of calcium ions sequestered in the endoplasmic reticulum or mitochondria.
Identifier: GO:0051279
Synonyms: regulation of calcium ion (Ca2+) mobilization; regulation of calcium mobilization; regulation of cytoplasmic release of sequestered calcium ion (Ca2+); regulation of cytoplasmic release of stored calcium ion (Ca2+); regulation of release of stored calcium ion (Ca2+) into cytoplasm; regulation of release of stored calcium ion (Ca2+) into cytosol
Parent terms: is a regulation of calcium ion transmembrane transport
Regulates: regulates release of sequestered calcium ion into cytosol
Child terms with annotated genes: regulation of release of sequestered calcium ion into cytosol by sarcoplasmic reticulum (34); negative regulation of release of sequestered calcium ion into cytosol (6); positive regulation of release of sequestered calcium ion into cytosol (30); regulation of ryanodine-sensitive calcium-release channel activity (4)
Aspect: biological process
Evidence codes: IBA biological aspect of ancestor; IEA electronic annotation; IGI genetic interaction; IMP mutant phenotype; ISS sequence or structural similarity

Genes annotated directly (7):
- ANK2 (ankyrin 2): involved in, IGI with UniProtKB:Q8C8R3 (occurs in cardiac muscle cell) PMID:17242276
- DIAPH1 (diaphanous related formin 1): involved in, IMP PMID:15123714
- KCNK16 (potassium two pore domain channel subfamily K member 16): involved in, IMP PMID:34032641; IEA
- PTK2B (protein tyrosine kinase 2 beta): involved in, ISS; IEA
- TMEM38A (transmembrane protein 38A): involved in, ISS
- TMEM38B (transmembrane protein 38B): involved in, ISS
- UBASH3B (ubiquitin associated and SH3 domain containing B): involved in, IBA

Genes annotated directly: involved in, IEA (4):
ITGB3, CASQ1, LYN, CASQ2

Further genes annotated to more specific terms (59):
AKAP6 APLNR ASPH ATP1A2 BDKRB1 CACNA1C CALM1 CALM2 CALM3 CALML3 CAMK2D CAPN3 CD19 CEMIP CLIC2 CX3CL1 CXCL10 CXCL11 CXCL9 CXCR3 DHRS7C DMD DRD1 F2 F2R
F2RL3 FKBP1A FKBP1B FKBP1C GPER1 GSTM2 GSTO1 HRC IL13 JPH1 JPH2 JPH3 JPH4 LACRT MIR1-1 MIR133A1 MIR93 NPSR1 NTSR1 P2RY6 PDE4D PDPK1 PLCG1 PRKACA RYR2
SELENON SLC8A1 SNCA SRI TGFB1 THY1 TRDN TRPC1 XCL1
